Organism: Homo sapiens
Source: Harmonizome dataset HuBMAP ASCT+B Annotations
Set type: cell type
Association: gene-cell type associations from curated genetic association studies
Measurement: association by various assays and literature curation

Genes (11):
ACTA2 ACTG1 CNN1 COL1A2 DCN DES LGR6 MFAP4 MYH11 PLN TAGLN

Gene list: Respiratory system_CT1_bronchiolar smooth muscle cell
Link: http://purl.obolibrary.org/obo/CL_4033017
